Organism: Sus scrofa
Source: Gene Ontology annotations
Aspect: biological process
Evidence codes: IEA electronic annotation

Genes annotated directly (1):
- ANKRD13A (ankyrin repeat domain 13A): involved in, IEA

GO term: negative regulation of protein localization to endosome
Any process that stops, prevents or reduces the frequency, rate or extent of protein localization to endosome.
Identifier: GO:1905667
Synonyms: down regulation of protein localisation in endosome; down regulation of protein localization in endosome; down regulation of protein localization to endosome; down-regulation of protein localisation in endosome; down-regulation of protein localization in endosome; down-regulation of protein localization to endosome
Parent terms: is a negative regulation of protein localization; is a regulation of protein localization to endosome
Regulates: negatively regulates protein localization to endosome
